Organism: Homo sapiens
Source: ChEA3 tissue library, heart
Content: genes co-expressed with the factor in samples of this tissue

Co-expressed genes (300):
DUSP19, COQ7, TAF8, GALK2, TRIQK, CTD-3105H18.18, MAP1LC3C, GPN2, MAGIX, PLEKHD1, THADA, GCM1, FBXO24, MROH8, RP11-526A4.1, CEP41, ANKMY1, NOS2P3, ZNF765, RP11-586D19.1, SEC14L6, DCDC1, SGK3, RP11-212P7.1, MDS2,
RPS6KA5, KCNJ10, TMEM191C, ZNF253, CD101, CATSPERG, GPR183, APOBEC3G, GCNT3, KCNC2, C12orf76, SLC26A8, KRT15, OTOA, C16orf95, NIBAN3, DYNC2LI1, RP11-451G4.2, ACTG1P9, GSDMA, ZNF439, PSD4, KLF2P4, RP11-80H18.3, SDCCAG8,
CCDC125, TSPAN19, FAM90A24, NTRK3, RP11-334E6.2, SLC27A5, PRKD3, SSUH2, SIGLEC14, SWSAP1, EVPL, TULP2, CIROZ, ZCWPW2, MZB1, RP11-52B19.10, AP003068.18, RAET1E, MAP3K15, ACER3, GALR1, HERPUD2, TEX101, ATP10B, RP11-386I23.1,
ZNF419, SDR42E1, ADH4, ABCC2, CPEB1, SLIRP, SANBR, RGS8, UPP2, CHIAP2, EEF1A1P4, LAX1, ANKRD36BP2, ERCC4, TSSK1A, SPATA31C1, CFAP74, KB-1980E6.2, CASP8, SULT1C4, ACBD7, HMGB1P8, RP11-484L7.2, SGO2, CLLU1,
TGFA, RIMKLBP2, RPS11P6, ETF1P2, FUT3, SPATA21, SLC9A4, UGT1A10, TNFRSF9, CAMK1G, AC083899.1, DDX25, ARSK, CCL28, RP11-402K9.1, AP1S3, ZNF585A, RP11-820K3.3, CPB2, AK7, CNBD2, PRELID3A, DISP1, MTBP, IFT20,
TP53AIP1, RP11-270M14.1, SCML4, FAM9B, RP3-499B10.3, AC008686.1, ZNF544, RPL21P135, TTPA, C4orf36, RP11-1016B18.1, RP13-130D24.1, ARHGAP42P4, AC007551.2, USP9YP3, RP11-331G2.6, B3GALT1, GFRAL, PDILT, HSP90AA2P, POLN, CKAP2P1, PPP1R26P2, RP11-98P2.1, SLC25A38P1,
PATE1, TDRD12, NAV3, KRT18P59, GAPDHP20, KCNV2, RP11-160H12.3, TYW5, SHC1P2, RP11-294C11.8, ZNF33CP, AGGF1P3, DDX6P2, RP11-28O3.1, SIGLEC21P, OR7D1P, RP11-15H7.2, OR14C36, RP11-72M10.8, OR11H6, AC009518.2, KRTAP5-5, OPN1MW, KRT76, DUX4L19,
CXCL16, PCDHA9, RPSAP5, PKMP5, RAET1K, RPSAP69, TNRC18P3, KRT8P11, STAR, PNPLA1, UBASH3A, ZNF583, SLC6A11, OTOG, PSG6, CD70, MPZL3, FRMPD2B, SLC38A11, KLK10, FRMPD1, CACNA1B, ZNF677, MS4A4E, ABC7-42404400C24.1,
GSG1, STAP2, GNG3, SLC35E3, KCNAB3, ELAPOR1, SLC51A, MUC20P1, P2RX3, FCGR3B, SPC25, IL1R2, SLC7A14, SCUBE1, MUC13, DEF6, NEK2, AP1G1, RNASE10, TSPEAR, INPP5F, CLCN2, ADARB1, NFKBIB, ZNF440,
PRDM7, CFAP46, IKBKE, FAM161A, ZNF556, BMP8B, INIP, PSTPIP1, MMP8, DCAF16, LRTOMT, RNF212, LY75-CD302, ST7L, AMDHD1, CDH15, GIMAP2, SMCR8, TREM1, RP11-345J4.3, VRK2, USP54, MPPED1, ARHGAP8, MYO7A,
TAOK2, SLC19A3, MRI1, HLA-DQB1, PARP16, ZFR2, MANSC1, ANKRD36B, TRPV4, TENM1, ZNF114, PLEKHA2, IL7R, CACNA1A, CTRL, WSCD1, SLC16A2, EPHA5, RAP1GAP, NEIL3, BRPF1, NME6, FAM111A, EYS, ZNF345,
USP33, EMC4, TAF1, SLC36A4, PLD6, ZNF486, PPP6C, HDDC3, MFSD2B, EFCAB11, ZNF724, CINP, PTRH1, RFLNB, GTF2H2, TCFL5, CEP76, CC2D1A, ZFP64, MGMT, TWIST1, SIPA1L3, C16orf89, REXO1L1P, ZNF100

Transcription factor: ZNF566 (zinc finger protein 566)
